histone H4K16 acetyltransferase activity
Saccharomyces cerevisiae S288C, Gene Ontology annotations

Catalysis of the reaction: acetyl-CoA + histone H4 L-lysine (position 16) = CoA + histone H4 N6-acetyl-L-lysine (position 16). This reaction represents the addition of an acetyl group to the lysine at position 16 of histone H4.

Identifier: GO:0046972
Synonyms: histone acetylase activity (H4-K16 specific); histone acetyltransferase activity (H4-K16 specific); histone lysine acetyltransferase activity (H4-K16 specific)
Parent terms: is a histone H4 acetyltransferase activity
Aspect: molecular function
Evidence codes: IBA biological aspect of ancestor

Genes annotated directly (1):
- SAS2 (histone acetyltransferase): enables, IBA
